Gloeobacter kilaueensis JS1: curated Gene Ontology annotations
Source: UniProt-GOA
Evidence codes: ISS sequence or structural similarity

cytoplasm (cellular component, GO:0005737)
- mcdA (Maintenance of carboxysome distribution protein A): located in, ISS

ATP hydrolysis activity (molecular function, GO:0016887)
- mcdA: enables, ISS
